cytoskeleton
Saccharomyces cerevisiae, YeastEnrichr library Cellular Component AutoRIF

Set type: genes linked to the term through PubMed papers that mention both

Genes (208):
ABP1, ABP140, ACE2, ACT1, AEP1, AIM14, AIM21, AIM44, AIM7, AKL1, ANB1, ARC18, ARP2, ASN1, ASN2, ATG14, ATG18, ATG2, ATG8, ATG9, BBC1, BBP1, BEM2, BFA1, BIK1,
BIM1, BMH1, BNI1, BNI5, BNR1, BRO1, BUB1, BUB3, BUD4, CAP2, CCH1, CCT4, CDC11, CDC12, CDC14, CDC15, CDC20, CDC23, CDC28, CDC3, CDC42, CDC5, CDC55, CHO1, CHS3,
CHS7, CIN8, CLA4, CLB2, CLB5, CMD1, CNM67, COF1, CRC1, CRM1, CSE1, CSE4, CYR1, DBF2, DCK1, DMA1, DMA2, DYN1, DYN2, ESP1, EXO70, FPK1, GAL4, GCN1, GCN2,
GCN5, GDH3, GIC1, GIC2, GIP1, GLC7, GTS1, HAA1, HHT1, HHT2, HOF1, HOS2, HRR25, HSL1, HSP104, HSP42, HSP82, HYP2, ICP55, IFM1, IPL1, KAP123, KAR1, KAR9, KIN4,
KIN82, KIP1, LAS17, LEM3, LMO1, LRG1, LTE1, MAD2, MCD1, MCM2, MID1, MID2, MMS4, MNN9, MOB1, MPS1, MPS2, MPS3, MSB2, MUS81, MYO2, MYO3, NBA1, NDC80, NFI1,
NIP100, NIS1, NPA3, OSH2, PAN1, PDS1, PEP1, PFY1, PGK1, PHO23, PIN3, PKC1, PUB1, RAD52, RAS1, RDI1, REC8, RGD1, RHO1, RHO3, RHO4, RHO5, RNQ1, RPD3, RSC2,
RSR1, RTR1, SAC6, SCH9, SEC63, SEC7, SET1, SEY1, SFI1, SGO1, SHO1, SHS1, SKT5, SLI15, SLK19, SLT2, SMT3, SNC1, SPC105, SPC29, SPC42, SPC72, SPO71, SPO73, SPR28,
SPR3, SPT7, SSO1, STE11, STU1, STU2, SUP35, SUP45, SWE1, TDA2, TEF1, TEF2, TEM1, TOG1, TOP2, TPM1, TPM2, TSA1, TSA2, TUB1, TUB2, TWF1, TYC1, UBC9, UBI4,
ULS1, VAM6, VAM7, VPS13, VRP1, YEL1, YPK2, ZEO1
